# p48

Organism: Homo sapiens
Source: Harmonizome dataset GeneRIF Biological Term Annotations
Set type: biological term
Association: gene-biological term associations from literature-supported statements describing functions of genes
Measurement: association by literature curation

Genes (11):
- CNOT8 (CCR4-NOT transcription complex subunit 8)
- DDB1 (damage specific DNA binding protein 1)
- DDB2 (damage specific DNA binding protein 2)
- MDM2 (MDM2 proto-oncogene)
- NPM1 (nucleophosmin 1)
- PA2G4 (proliferation-associated 2G4)
- PTF1A (pancreas associated transcription factor 1a)
- RBBP4 (RB binding protein 4, chromatin remodeling factor)
- RBPJ (recombination signal binding protein for immunoglobulin kappa J region)
- RBPJL (recombination signal binding protein for immunoglobulin kappa J region like)
- TP53 (tumor protein p53)
